protein localization involved in establishment of planar polarity
Xenopus tropicalis, Gene Ontology annotations

Any process in which a protein is transported to, and/or maintained in, a specific location in a cell that contributes to the establishment of planar polarity.

Identifier: GO:0090251
Synonyms: protein localisation involved in establishment of planar polarity
Parent terms: is a intracellular protein localization; part of establishment of planar polarity
Aspect: biological process
Evidence codes: IBA biological aspect of ancestor; IEA electronic annotation

Genes annotated directly (2):
- LOC100494953 (neural-cadherin): acts upstream of or within, IEA
- nphp1 (nephronophthisis 1 (juvenile)): involved in, IBA
